GO term: behavioral response to acetic acid induced pain
Species: Sus scrofa
Database: Gene Ontology annotations
Description: Any process that results in a change in the behaviour of an organism as a result of an acetic acid pain stimulus.
Identifier: GO:0061367
Parent terms: is a behavioral response to chemical pain
Aspect: biological process
Evidence codes: IEA electronic annotation

Genes annotated directly (1):
- SCN11A (sodium voltage-gated channel alpha subunit 11): involved in, IEA
